meiosis I cytokinesis
Drosophila melanogaster, Gene Ontology annotations

A cell cycle process that results in the division of the cytoplasm of a cell after meiosis I, resulting in the separation of the original cell into two daughter cells.

Identifier: GO:0007110
Synonyms: cytokinesis after meiosis I
Parent terms: is a meiotic cytokinesis; is a meiosis I cell cycle process
Aspect: biological process
Evidence codes: IMP mutant phenotype

Genes annotated directly (14):
- bond (james bond): involved in, IMP PMID:15004238
- brun (brunelleschi): involved in, IMP PMID:15004238
- Det (Deterin): involved in, IMP PMID:15004238
- dia (diaphanous): involved in, IMP PMID:15004238
- Exo84 (Exocyst 84): involved in, IMP PMID:15004238
- fwd (four wheel drive): involved in, IMP PMID:15004238
- fws (four way stop): involved in, IMP PMID:15004238
- ghi (ghiberti): involved in, IMP PMID:15004238
- Klp3A (Kinesin-like protein at 3A): involved in, IMP PMID:7730406
- Klp67A (Kinesin-like protein at 67A): involved in, IMP PMID:13679514
- pbl (pebble): involved in, IMP PMID:15004238
- sau (sauron): involved in, IMP PMID:15004238
- Sec8 (Secretory 8): involved in, IMP PMID:15004238
- vib (vibrator): involved in, IMP PMID:15004238
